Organism: Macaca mulatta
Source: Gene Ontology annotations
Aspect: molecular function
Evidence codes: IEA electronic annotation

Genes annotated directly (2):
- AVP (arginine vasopressin): enables, IEA
- OXT (oxytocin/neurophysin I prepropeptide): enables, IEA

GO term: neurohypophyseal hormone activity
The action characteristic of a neurohypophyseal hormone, any of a family of structurally and functionally related nonapeptides that are synthesized as part of a larger precursor molecule comprising a signal peptide, the nonapeptide hormone, and a neurophysin.
Identifier: GO:0005185
Synonyms: neurohypophysial hormone activity
Parent terms: is a neuropeptide hormone activity
